Relations of Homo sapiens CAPZA1 in curated interaction databases, through Pathway Commons

CAPZA1 interacts with AAK1 (IntAct/BioGRID) [PMID 32707033]; AAR2 (BioGRID) [PMID 28515276]; ACLY (BioGRID) [PMID 35831314]; ACOX3 (BioGRID) [PMID 35831314]; ACTA1 (HPRD) [PMID 12488317]; ACTB (IntAct/BioGRID/HPRD) [PMID 8639502, 16212417, 26496610, 35271311]; ACTC1 (BioGRID) [PMID 30890647]; ACTG1 (BioGRID) [PMID 35271311]; ACTN4 (BioGRID/HPRD) [PMID 16212417, 35271311]; ACTR10 (BioGRID) [PMID 33961781]; ACTR1A (BioGRID) [PMID 33961781]; ACTR1B (BioGRID) [PMID 33961781]; ACTR2 (BioGRID) [PMID 26344197]; AHCY (IntAct) [PMID 28877994]; AIMP2 (BioGRID) [PMID 35546148]; AKAP1 (BioGRID) [PMID 34079125]; ALB (HPRD) [PMID 16212417]; ANKRD27 (IntAct) [PMID 20923837]; ANLN (IntAct/BioGRID) [PMID 26496610, 31586073]; AP3B1 (BioGRID) [PMID 35831314]; APC2 (HPRD) [PMID 16212417]; AR (BioGRID) [PMID 32814769]; ARAP1 (BioGRID) [PMID 33961781]; ARHGAP1 (BioGRID) [PMID 26344197]; ARHGAP17 (BioGRID) [PMID 16678097, 35831314].
CAPZA1 interacts with ARHGEF1 (BioGRID) [PMID 35831314]; ARHGEF2 (BioGRID) [PMID 35831314]; ARPC2 (BioGRID) [PMID 26344197]; ARPC3 (BioGRID) [PMID 26344197]; ARRB2 (IntAct/BioGRID) [PMID 17620599]; ASF1B (BioGRID) [PMID 35831314]; ASXL2 (BioGRID) [PMID 36180891]; ASXL3 (BioGRID) [PMID 36180891]; ATF3 (IntAct/BioGRID) [PMID 30833792]; ATG16L1 (BioGRID) [PMID 37689310]; ATG5 (IntAct) [PMID 17353931]; BAG3 (BioGRID) [PMID 20884878]; BAG5 (BioGRID) [PMID 32850835]; BAP1 (BioGRID) [PMID 35446349]; BICD1 (BioGRID) [PMID 28718761]; BICD2 (BioGRID) [PMID 28718761]; BIRC3 (BioGRID) [PMID 30948266]; BLNK (BioGRID) [PMID 21822214]; BMI1 (IntAct) [PMID 34316702]; BRCA1 (BioGRID) [PMID 26831064]; BTF3 (BioGRID) [PMID 33644029]; CALD1 (BioGRID) [PMID 35271311]; CALM1 (BioGRID) [PMID 35271311]; CALM2 (BioGRID) [PMID 35271311]; CALM3 (BioGRID) [PMID 35271311].
CAPZA1 interacts with CAPZA2 (IntAct/BioGRID/HPRD) [PMID 16212417, 22863883, 26186194, 26496610, 28514442, 33961781]; CAPZB (IntAct/BioGRID/HPRD) [PMID 12488317, 22863883, 22939629, 26344197, 30021884, 33961781 and 2 more]; CARM1 (BioGRID) [PMID 35831314]; CARMIL1 (BioGRID) [PMID 33961781]; CARMIL2 (BioGRID) [PMID 33961781]; CBL (IntAct/BioGRID) [PMID 25036637]; CCNA1 (IntAct) [PMID 17353931]; CCNF (BioGRID) [PMID 33729478, 36114006]; CCT2 (BioGRID) [PMID 35831314]; CCT5 (BioGRID) [PMID 35831314]; CCT6A (BioGRID) [PMID 35831314]; CCT8 (BioGRID) [PMID 35831314]; CD2AP (BioGRID/HPRD) [PMID 12690097, 20697350, 22706086, 33961781, 35831314]; CDC42 (IntAct/BioGRID) [PMID 31980649]; CDC5L (IntAct/BioGRID) [PMID 20467437]; CDH1 (BioGRID) [PMID 25468996]; CDK9 (BioGRID) [PMID 26209609]; CDKL2 (IntAct/BioGRID) [PMID 32707033]; CEP63 (IntAct) [PMID 35709258]; CFTR (IntAct/BioGRID) [PMID 26618866, 29924966, 36012204]; CHMP4B (BioGRID) [PMID 31586073]; CHMP4C (BioGRID) [PMID 31586073]; CHUK (IntAct) [PMID 14743216]; CIAPIN1 (BioGRID) [PMID 22863883]; CIC (BioGRID) [PMID 29844126].
CAPZA1 interacts with CIT (BioGRID) [PMID 31586073]; CLTA (BioGRID) [PMID 34079125]; CLTC (BioGRID) [PMID 35831314]; CNDP2 (BioGRID) [PMID 35831314]; CNOT1 (IntAct/BioGRID) [PMID 26496610, 33961781, 34887419]; CNOT10 (BioGRID) [PMID 33961781]; CNOT11 (BioGRID) [PMID 33961781]; CNOT2 (BioGRID) [PMID 33961781]; CNOT3 (BioGRID) [PMID 33961781]; CNOT6 (BioGRID) [PMID 33961781]; CNOT6L (BioGRID) [PMID 33961781]; CNOT7 (BioGRID) [PMID 33961781]; CNOT8 (IntAct/BioGRID) [PMID 17353931, 33961781]; CNOT9 (BioGRID) [PMID 33961781]; CRACD (BioGRID) [PMID 33961781]; CREB1 (BioGRID) [PMID 35831314]; CRK (IntAct/BioGRID) [PMID 31980649]; CSDE1 (BioGRID) [PMID 35831314]; CTBP1 (IntAct) [PMID 31041561]; CTNNB1 (BioGRID/HPRD) [PMID 16212417, 27684187]; CTSZ (BioGRID) [PMID 35831314]; CTTN (IntAct/BioGRID) [PMID 28877994, 35271311]; CUL2 (BioGRID) [PMID 35831314]; CUL3 (IntAct/BioGRID) [PMID 21145461]; CUL7 (BioGRID) [PMID 24711643].
CAPZA1 interacts with CYLD (BioGRID) [PMID 27591049, 31067453]; DAPK1 (IntAct/BioGRID) [PMID 32707033]; DCTN1 (IntAct/BioGRID) [PMID 27173435, 33961781]; DCTN2 (IntAct/BioGRID) [PMID 27173435, 33961781, 35271311]; DCTN3 (BioGRID) [PMID 33961781]; DCTN4 (BioGRID) [PMID 26344197, 28718761, 33961781]; DCTN5 (BioGRID) [PMID 33961781]; DCTN6 (BioGRID) [PMID 33961781]; DDX39B (BioGRID) [PMID 35973989]; DDX5 (BioGRID) [PMID 35831314]; DHX15 (BioGRID) [PMID 35831314]; DISC1 (IntAct/BioGRID) [PMID 29961565]; DLAT (BioGRID) [PMID 35831314]; DLST (BioGRID) [PMID 35831314]; DNAJB11 (BioGRID) [PMID 35831314]; DNM2 (BioGRID) [PMID 35831314]; DOCK7 (BioGRID) [PMID 35831314]; DOK2 (IntAct/BioGRID) [PMID 31980649]; DOT1L (BioGRID) [PMID 35850772]; DPF2 (BioGRID) [PMID 28533407]; DVL2 (BioGRID) [PMID 35831314]; DYNC1H1 (BioGRID) [PMID 35831314]; DYNC1LI1 (BioGRID) [PMID 35831314]; E2F1 (BIND) [PMID 12808131]; ECT2 (BioGRID) [PMID 22990118, 31586073].
CAPZA1 interacts with EFTUD2 (BioGRID) [PMID 28515276]; EGLN3 (BioGRID) [PMID 26972000]; EIF1B (IntAct) [PMID 17353931]; EIF4A3 (BioGRID) [PMID 23084401]; EIF4B (BioGRID) [PMID 35831314]; EIF5A (BioGRID) [PMID 35831314]; ELAVL1 (BioGRID) [PMID 19322201]; ELK4 (IntAct/BioGRID) [PMID 31980649]; ELOB (BioGRID) [PMID 35831314]; ELOC (BioGRID) [PMID 35831314]; ESR2 (IntAct/BioGRID) [PMID 25604459, 29509190]; EXOC4 (BioGRID) [PMID 35831314]; EZH2 (BioGRID) [PMID 36517590]; FAS (BioGRID) [PMID 34917906]; FBXO6 (BioGRID) [PMID 22268729]; FHL2 (BioGRID) [PMID 33961781]; FKBP15 (BioGRID) [PMID 35831314]; FLNA (IntAct/BioGRID) [PMID 26496610]; FN1 (IntAct/BioGRID) [PMID 19738201]; FOXK1 (BioGRID) [PMID 35831314]; FOXO1 (BioGRID) [PMID 36964488]; FRK (IntAct/BioGRID) [PMID 32707033]; FZR1 (BioGRID) [PMID 33306668]; GBF1 (BioGRID) [PMID 31519766]; GRB2 (IntAct/BioGRID) [PMID 31980649].
CAPZA1 interacts with GRN (IntAct) [PMID 26370502]; GSK3B (BioGRID) [PMID 30711629]; HASPIN (IntAct/BioGRID) [PMID 32707033]; HDAC6 (BioGRID) [PMID 35676659]; HLA-B (IntAct) [PMID 17353931]; HNRNPK (BioGRID) [PMID 35831314]; HNRNPL (BioGRID) [PMID 28611215]; HNRNPM (BioGRID) [PMID 35831314]; HOOK1 (BioGRID) [PMID 28718761]; HOOK3 (BioGRID) [PMID 28718761]; HSPA1A (BioGRID) [PMID 32687490]; HSPA1B (BioGRID) [PMID 32687490]; HSPA5 (BioGRID/HPRD) [PMID 16212417, 36042349]; HSPA7 (BioGRID) [PMID 32687490]; HSPA8 (BioGRID) [PMID 20884878, 35831314]; HUWE1 (BioGRID) [PMID 25147182]; IKBKE (IntAct) [PMID 17353931]; IKBKG (IntAct) [PMID 14743216]; IMPDH2 (BioGRID) [PMID 35831314]; IPO5 (BioGRID) [PMID 35831314]; ITGA4 (BioGRID) [PMID 22623428]; JUN (IntAct) [PMID 25609649]; KAT6A (BioGRID) [PMID 36180891]; KDM4A (BioGRID) [PMID 26344197]; KIAA1671 (BioGRID) [PMID 33961781].
CAPZA1 interacts with KIF14 (BioGRID) [PMID 31586073]; KIF20A (BioGRID) [PMID 31586073]; KIF5B (BioGRID) [PMID 35831314]; KLC1 (BioGRID) [PMID 35831314]; KRT1 (HPRD) [PMID 16212417]; KRT9 (HPRD) [PMID 16212417]; L1TD1 (IntAct) [PMID 25702638]; LARP7 (BioGRID) [PMID 29845934]; LIMA1 (IntAct/BioGRID) [PMID 26496610]; LIMCH1 (BioGRID) [PMID 35831314]; LIN28A (IntAct) [PMID 34816099]; LIPA (BioGRID) [PMID 35831314]; LRRFIP2 (BioGRID) [PMID 26344197]; LRRK2 (BioGRID) [PMID 20876399, 31046837]; MAGOH (BioGRID) [PMID 23084401]; MAP3K3 (IntAct) [PMID 14743216]; MAP3K7 (IntAct/BioGRID) [PMID 32707033]; MAPK1 (BioGRID) [PMID 35831314]; MAPRE1 (IntAct/BioGRID) [PMID 26496610, 35271311]; MAPT (IntAct) [PMID 26269332, 35063084]; MARK2 (IntAct/BioGRID) [PMID 26496610, 32707033]; MARK3 (IntAct/BioGRID) [PMID 25852190]; MAX (BIND) [PMID 12808131]; MCC (IntAct) [PMID 17353931]; MCFD2 (BioGRID) [PMID 26344197].
CAPZA1 interacts with MCM2 (BioGRID) [PMID 25963833]; MCM5 (HPRD) [PMID 16212417]; MCMBP (BioGRID) [PMID 35831314]; MDC1 (BioGRID) [PMID 22990118]; MEN1 (BioGRID) [PMID 35850772]; MPG (IntAct/BioGRID) [PMID 17353931, 23537643]; MSN (BioGRID) [PMID 35831314]; MTCL1 (BioGRID) [PMID 33961781]; MTPN (HPRD) [PMID 12488317]; MYC (BIND/BioGRID) [PMID 12808131, 29467282, 35013218]; MYCN (BioGRID) [PMID 35013218]; MYH9 (IntAct/BioGRID) [PMID 26496610]; MYO18A (IntAct/BioGRID) [PMID 26496610]; MYO19 (IntAct/BioGRID) [PMID 26496610]; MYO5C (IntAct/BioGRID) [PMID 26344197, 26496610]; MYO6 (BioGRID) [PMID 9852149]; NAA10 (BioGRID) [PMID 35831314]; NAA15 (BioGRID) [PMID 35831314]; NAA40 (BioGRID) [PMID 33916271]; NAE1 (BioGRID) [PMID 35831314]; NAPA (IntAct) [PMID 28877994]; NAPG (IntAct) [PMID 28877994]; NCAPD3 (IntAct) [PMID 29028794]; NEB (IntAct) [PMID 16902413]; NEDD4 (BioGRID) [PMID 35831314].
CAPZA1 interacts with NEK2 (BioGRID) [PMID 29863498]; NEK4 (IntAct/BioGRID) [PMID 25798074]; NIN (BioGRID) [PMID 28718761]; NINL (BioGRID) [PMID 26485645]; NLRP9 (BioGRID) [PMID 26344197]; NMRAL1 (BioGRID) [PMID 31796584]; NPC1 (BioGRID) [PMID 33144569]; NTRK1 (BioGRID) [PMID 25921289]; NUDCD2 (BioGRID) [PMID 32665550]; NUMA1 (BioGRID) [PMID 35831314]; NUPR1 (BioGRID) [PMID 32780723]; NXF1 (BioGRID) [PMID 22658674]; OBSL1 (BioGRID) [PMID 24711643]; OCRL (IntAct) [PMID 25107275]; OTUB1 (BioGRID) [PMID 35831314]; P4HB (BioGRID) [PMID 35831314]; PALS1 (BioGRID) [PMID 35831314]; PAN2 (BioGRID) [PMID 23398456]; PARP1 (BioGRID) [PMID 35013556]; PATJ (BioGRID) [PMID 35831314]; PAXIP1 (BioGRID) [PMID 22990118]; PCBP1 (BioGRID) [PMID 35102251]; PCDH7 (IntAct/BioGRID) [PMID 26496610]; PDLIM5 (BioGRID) [PMID 35831314]; PFN2 (BioGRID) [PMID 35831314].
CAPZA1 interacts with PHB1 (BioGRID) [PMID 19725029]; PHGDH (IntAct) [PMID 28877994]; PIH1D1 (BioGRID) [PMID 28515276]; PIM3 (IntAct/BioGRID) [PMID 32707033]; PLEKHA4 (BioGRID) [PMID 31091453]; PLEKHA7 (IntAct) [PMID 28877994]; PLEKHO1 (IntAct/BioGRID) [PMID 28514442, 33961781]; PLEKHO2 (IntAct/BioGRID) [PMID 26186194, 28514442, 33961781]; PLS1 (BioGRID) [PMID 33961781]; PPP1CA (BioGRID) [PMID 29669786]; PPP1CB (IntAct/BioGRID) [PMID 26496610]; PPP1CC (BioGRID) [PMID 30344098]; PPP2R2B (IntAct/BioGRID) [PMID 19156129, 28330616]; PRKAB1 (IntAct) [PMID 17353931]; PRKN (BioGRID) [PMID 35256949]; PRMT1 (BioGRID) [PMID 34728620]; PRMT3 (BioGRID) [PMID 35831314]; PRNP (IntAct/BioGRID) [PMID 29791485]; PRPF8 (BioGRID) [PMID 28515276]; PRPH (BioGRID) [PMID 34079125]; PSMA1 (BioGRID) [PMID 26344197]; PSMA5 (BioGRID) [PMID 35831314]; PSMA6 (BioGRID) [PMID 26344197]; PSMB10 (BioGRID) [PMID 35271311]; PSMB3 (BioGRID) [PMID 26344197].
CAPZA1 interacts with PSMB5 (BioGRID) [PMID 35831314]; PSMB6 (BioGRID) [PMID 26344197]; PSMD12 (BioGRID) [PMID 35831314]; PSME1 (BioGRID) [PMID 35831314]; PSME3 (BioGRID) [PMID 29934401]; PSMG1 (BioGRID) [PMID 22863883]; PTPN1 (BioGRID) [PMID 35831314]; RAB1A (BioGRID) [PMID 35831314]; RAD18 (BioGRID) [PMID 27377895]; RAD50 (BioGRID) [PMID 35831314]; RAF1 (IntAct) [PMID 37045861]; RASA1 (IntAct/BioGRID) [PMID 31980649]; RBM39 (BioGRID) [PMID 28302793]; RBM4B (BioGRID) [PMID 35831314]; RC3H2 (BioGRID) [PMID 30209976]; RCSD1 (IntAct/BioGRID) [PMID 15850461, 28514442, 33961781]; RDX (BioGRID) [PMID 35831314]; RECQL4 (BioGRID) [PMID 29229926]; RIPK3 (IntAct) [PMID 14743216]; RNF169 (BioGRID) [PMID 28325877]; RNF20 (BioGRID) [PMID 35831314]; RNF8 (BioGRID) [PMID 35831895]; RPA1 (BioGRID) [PMID 24332808]; RPA2 (BioGRID) [PMID 24332808]; RPA3 (BioGRID) [PMID 24332808].
CAPZA1 interacts with RPGRIP1L (IntAct/BioGRID) [PMID 26638075]; RPN1 (IntAct) [PMID 28877994]; RPRD1B (IntAct) [PMID 28877994]; RPS20 (BioGRID) [PMID 35831314]; RPS6KB1 (BioGRID) [PMID 35831314]; RPS6KB2 (BioGRID) [PMID 25324306]; RPSA (IntAct/HPRD) [PMID 16212417, 28877994]; RRBP1 (IntAct) [PMID 28877994]; RRP1B (IntAct) [PMID 20926688]; RSPRY1 (IntAct) [PMID 28877994]; RUFY1 (BioGRID) [PMID 35831314, 36282215]; RXRA (BioGRID) [PMID 27684187]; S100A1 (IntAct/HPRD) [PMID 9803314, 31837246]; S100A5 (IntAct) [PMID 31837246]; S100B (BIND/IntAct/BioGRID) [PMID 8794737, 12470955, 12480931, 31837246]; S100P (IntAct) [PMID 31837246]; SAFB (IntAct) [PMID 28877994]; SCARB2 (IntAct/BioGRID) [PMID 30833792]; SDC4 (IntAct) [PMID 28877994]; SEC13 (IntAct) [PMID 28877994]; SEC23A (IntAct/HPRD) [PMID 16212417, 28877994]; SEC23B (IntAct) [PMID 28877994]; SEC24B (BioGRID) [PMID 35831314]; SEC24C (IntAct) [PMID 28877994]; SEC61B (HPRD) [PMID 16212417].
CAPZA1 interacts with SEH1L (IntAct) [PMID 28877994]; SEMA7A (IntAct) [PMID 28877994]; SEPHS1 (IntAct) [PMID 28877994]; SEPTIN2 (IntAct) [PMID 28877994]; SEPTIN7 (IntAct) [PMID 28877994]; SERPINH1 (IntAct) [PMID 28877994]; SET (IntAct) [PMID 28877994]; SETD1A (IntAct) [PMID 28877994]; SF1 (IntAct) [PMID 28877994]; SF3B1 (BioGRID) [PMID 26344197]; SFPQ (IntAct) [PMID 28877994]; SGF29 (IntAct) [PMID 28877994]; SGTA (IntAct/BioGRID) [PMID 22863883, 28877994]; SH3BGRL (IntAct/BioGRID) [PMID 31980649]; SH3BP1 (BioGRID) [PMID 33961781]; SH3GL1 (IntAct) [PMID 28877994]; SH3KBP1 (IntAct/BioGRID) [PMID 23178720, 28514442, 28877994, 31980649, 33961781, 35831314]; SHKBP1 (IntAct) [PMID 28877994]; SHTN1 (BioGRID) [PMID 35831314]; SIPA1L3 (IntAct) [PMID 28877994]; SIRT6 (BioGRID) [PMID 24169447]; SLBP (IntAct) [PMID 28877994]; SMN1 (IntAct) [PMID 28877994]; SMN2 (IntAct) [PMID 28877994]; SMS (BioGRID) [PMID 35831314].
CAPZA1 interacts with SMTN (IntAct) [PMID 28877994]; SMURF1 (BioGRID) [PMID 23184937, 34662580]; SNRNP70 (IntAct) [PMID 28877994]; SNW1 (IntAct/BioGRID) [PMID 20467437, 28877994]; SNX27 (BioGRID) [PMID 34315543, 35831314]; SNX9 (IntAct) [PMID 28877994]; SORBS1 (IntAct) [PMID 28877994]; SORBS2 (IntAct) [PMID 28877994]; SOX2 (BioGRID) [PMID 21280222]; SPINT1 (IntAct) [PMID 28877994]; SPTAN1 (IntAct) [PMID 28877994]; SPTBN1 (IntAct/BioGRID) [PMID 28877994, 35831314]; SQSTM1 (IntAct) [PMID 28877994]; SRC (IntAct) [PMID 28877994]; SRRM2 (IntAct) [PMID 28877994]; SRRT (IntAct) [PMID 28877994]; SRSF3 (BioGRID) [PMID 35831314]; SSB (BioGRID) [PMID 35831314]; SSR1 (IntAct) [PMID 28877994]; STAP1 (BioGRID) [PMID 33961781]; STAU1 (BioGRID) [PMID 36232890]; STK26 (BioGRID) [PMID 35271311]; STOML2 (IntAct) [PMID 28877994]; STON2 (IntAct) [PMID 28877994]; STRAP (BioGRID) [PMID 22863883, 35831314].
CAPZA1 interacts with STYX (BioGRID) [PMID 27432908]; SULT1C3 (BioGRID) [PMID 26344197]; SVIL (BioGRID) [PMID 33961781]; TAF1 (BIND) [PMID 12808131]; TAX1BP1 (BioGRID) [PMID 35831314]; TBCK (IntAct/BioGRID) [PMID 32707033]; TEX101 (IntAct/BioGRID) [PMID 30097533]; TFCP2 (BioGRID) [PMID 31501420]; TGM2 (HPRD) [PMID 16212417]; TIFAB (IntAct) [PMID 32101751]; TIPRL (BioGRID) [PMID 35831314]; TNF (BioGRID) [PMID 27545878]; TNIP2 (BioGRID) [PMID 27609421]; TNKS1BP1 (IntAct/BioGRID) [PMID 33787085, 33961781]; TOMM70 (IntAct) [PMID 32838362]; TP53BP1 (BioGRID) [PMID 22990118]; TRAF6 (IntAct) [PMID 17353931]; TRIM28 (HPRD) [PMID 16212417]; TRIM37 (BioGRID) [PMID 33194618]; TRIM67 (BioGRID) [PMID 36215168]; TSN (BioGRID) [PMID 35831314]; TSNAX (BioGRID) [PMID 35831314]; TTC4 (BioGRID) [PMID 35831314]; TUBA1A (IntAct) [PMID 27291054]; TUBB3 (IntAct/BioGRID) [PMID 22863883, 27291054].
CAPZA1 interacts with TWF1 (IntAct/BioGRID) [PMID 20360068, 32707033]; TWF2 (IntAct/BioGRID) [PMID 17353931]; UBA6 (BioGRID) [PMID 35831314]; UBC (IntAct) [PMID 26496610]; UBE2M (BioGRID) [PMID 28581483]; UBR5 (BioGRID) [PMID 33777788]; UCHL5 (BioGRID) [PMID 21800051]; UFL1 (BioGRID) [PMID 32807901]; UHMK1 (IntAct/BioGRID) [PMID 32707033]; UIMC1 (IntAct/BioGRID) [PMID 19615732]; USP11 (BioGRID) [PMID 36490346]; USP14 (BioGRID) [PMID 30425250]; VCAM1 (IntAct/BioGRID) [PMID 19738201, 22623428]; VIRMA (BioGRID) [PMID 29507755]; VMP1 (IntAct/BioGRID) [PMID 30833792]; VPS29 (BioGRID) [PMID 35271311]; VPS35 (BioGRID) [PMID 35271311]; WARS1 (BioGRID) [PMID 35831314]; WASH3P (BioGRID) [PMID 33961781]; WASH6P (BioGRID) [PMID 33961781]; WASHC2A (BioGRID) [PMID 33961781, 35831314]; WASHC2C (BioGRID) [PMID 22070227, 33961781, 35831314]; WASHC3 (BioGRID) [PMID 33961781, 35831314]; WASHC4 (BioGRID) [PMID 33961781, 35831314]; WASHC5 (IntAct/BioGRID) [PMID 28514442, 33961781, 35831314].
CAPZA1 interacts with WDR77 (BioGRID) [PMID 28977470]; WWOX (BioGRID) [PMID 24550385]; YAP1 (BioGRID) [PMID 27684187, 31501420]; YWHAB (BioGRID) [PMID 22863883]; ZBTB18 (IntAct) [PMID 35800763]; ZRANB1 (BioGRID) [PMID 35944360].
CAPZA1 is in a complex with AMOT (CORUM) [PMID 16678097]; AP3B1 (CORUM) [PMID 23676666]; ARHGAP17 (CORUM) [PMID 16678097]; ARHGEF1 (CORUM) [PMID 23676666]; ARHGEF2 (CORUM) [PMID 23676666]; CAPZB (CORUM) [PMID 16678097, 20498093, 23676666]; CD2AP (CORUM) [PMID 16678097]; CLTC (CORUM) [PMID 23676666]; DNM2 (CORUM) [PMID 23676666]; DOCK7 (CORUM) [PMID 23676666]; FKBP15 (CORUM) [PMID 23676666]; NEDD4 (CORUM) [PMID 23676666]; PALS1 (CORUM) [PMID 16678097]; PATJ (CORUM) [PMID 16678097]; PI4K2A (CORUM) [PMID 23676666]; SH3KBP1 (CORUM) [PMID 16678097]; WASHC1 (CORUM) [PMID 20498093]; WASHC2A (CORUM) [PMID 23676666]; WASHC2C (CORUM) [PMID 20498093]; WASHC3 (CORUM) [PMID 20498093]; WASHC4 (CORUM) [PMID 20498093, 23676666]; WASHC5 (CORUM) [PMID 20498093, 23676666].